Phenotype: abolished protein localization to nucleus during vegetative growth
Species: Schizosaccharomyces pombe
Database: PomBase single-locus phenotype annotations
Description: A cell phenotype observed in the vegetative growth phase of the life cycle in which the localization of a protein to the nucleus is abolished.
Identifier: FYPO:0001424
Synonyms: abolished protein localisation to nucleus during vegetative growth; protein localization to nucleus abolished during vegetative growth
Parent terms: is a abnormal protein localization to nucleus during vegetative growth; is a abolished protein localization to nucleus
Child terms with annotated genes: abolished protein localization to nuclear periphery (11); abolished protein localization to nucleus, with protein mislocalized to cytoplasm, during vegetative growth (16); abolished protein localization to nuclear exosome focus (4); abolished protein localization to nucleus during mitosis (6); abolished VLP localization to nucleus during vegetative growth (1); abolished protein localization to nucleus during cellular response to salt stress (4); abolished protein localization to nucleus during cellular response to hydroxyurea (4); abolished protein localization to nucleus during mitotic interphase (1); abolished protein localization to nucleus during cellular response to hydrogen peroxide (3); abolished protein localization to nuclear envelope during vegetative growth (3); abolished protein localization to nucleus during hypoxia (1)

Genes whose perturbation gives this phenotype (33):
- dsc1 (ubiquitin-protein ligase E3): dsc1delta (deletion, microscopy) PMID:21504829
- dsc2 (Dsc E3 ligase complex subunit Dsc2): dsc2delta (deletion, microscopy) PMID:21504829
- pac1 (double-strand-specific ribonuclease Pac1): pac1-AA (fusion_or_chimera, Not assayed or wild type, transcript expression level) PMID:34352089
- dsc3 (protein dsc3): dsc3delta (deletion, microscopy) PMID:21504829
- alp7 (kinetochore-associated protein Alp7): alp7-RARA (amino_acid_mutation, Not assayed or wild type, microscopy) PMID:17476213
- cnp1 (centromere-specific histone H3 CENP-A): cnp1-D5 (partial_amino_acid_deletion, Not assayed or wild type, microscopy) PMID:18077559
- cyr1 (adenylate cyclase): cyr1delta (deletion, microscopy) PMID:18621924
- ubp12 (CSN-associated deubiquitinating enzyme Ubp12): ubp12-NES (fusion_or_chimera, Not assayed or wild type, microscopy) PMID:27151298
- klp5 (kinesin-8 family plus-end directed microtubule motor Klp5): klp5-NLSmut (amino_acid_mutation, Not assayed or wild type, microscopy) PMID:18799626
- dsc4 (DSC E3 ubiquitin ligase complex subunit Dsc4): dsc4delta (deletion, microscopy) PMID:21504829
- plo1 (Polo kinase Plo1): plo1+ (wild_type, Overexpression, microscopy) PMID:9852154
- mcm7 (DNA replication licensing factor Mcm7): mcm7-98 (nucleotide_mutation, Not assayed or wild type, microscopy) PMID:11606526
- srk1 (MAPK-activated protein kinase Srk1): srk1+ (wild_type, Overexpression, microscopy) PMID:15629716
- brc1 (BRCT domain protein Brc1): brc1-NLS (amino_acid_mutation, Overexpression, microscopy) PMID:23656778
- mid1 (anillin-related medial ring protein Mid1): mid1-(1-800) (partial_amino_acid_deletion, Not assayed or wild type, microscopy) PMID:22427686; mid1-(1-420) (partial_amino_acid_deletion, Overexpression, microscopy) PMID:22427686; mid1-(1-100)-(401-680) (partial_amino_acid_deletion, Knockdown, microscopy) PMID:22427686; 4 more
- klp6 (kinesin-8 family plus-end directed microtubule motor Klp6): klp6-NLSmut (amino_acid_mutation, Not assayed or wild type, microscopy) PMID:18799626
- mcm6 (MCM DNA helicase complex subunit Mcm6): mis5-268 (unknown, Not assayed or wild type, microscopy) PMID:10588642
- rad17 (RFC-like checkpoint protein Rad17): rad17delta (deletion, microscopy) PMID:10648611
- ubp2 (ubiquitin hydrolase Ubp2): ubp2-NES (fusion_or_chimera, Not assayed or wild type, microscopy) PMID:27151298
- ubp15 (ubiquitin hydrolase Ubp15): ubp15-NES (fusion_or_chimera, Not assayed or wild type, microscopy) PMID:27151298
- cdc10 (DNA-binding transcription factor, MBF transcription factor complex subunit Cdc10): cdc10-V50 (amino_acid_mutation, Not assayed or wild type, microscopy) PMID:11683390
- nht1 (Ino80 complex HMG box subunit Nht1): nht1delta (deletion, microscopy) PMID:33378674
- cdc17 (ATP-dependent DNA replication ligase Cdc17): cdc17-97-175 (partial_amino_acid_deletion, Not assayed or wild type, cell growth assay) PMID:14752051; cdc17-125-175 (partial_amino_acid_deletion, Not assayed or wild type, cell growth assay) PMID:14752051; cdc17-M20A (amino_acid_mutation, Overexpression, cell growth assay) PMID:14752051; 1 more
- mcm2 (MCM DNA helicase complex subunit Mcm2): cdc19-M3 (amino_acid_mutation, Knockdown, microscopy) PMID:10588642; cdc19-P1 (amino_acid_mutation, Not assayed or wild type, microscopy) PMID:10588642; cdc19-M2 (amino_acid_mutation, Knockdown, microscopy) PMID:10588642; 10 more
- mcm4 (MCM DNA helicase complex subunit Mcm4): cdc21-M68 (unknown, Not assayed or wild type, microscopy) PMID:10588642
- ssp1 (calcium/calmodulin-dependent (CaMKK) protein kinase Ssp1): ssp1delta (deletion, Substance quantification) PMID:28600551
- sal3 (karyopherin/importin beta family nuclear import signal receptor Sal3): sal3delta (deletion, microscopy) PMID:12399381; sal3delta (deletion, microscopy) PMID:23297348; sal3delta (deletion, microscopy) PMID:22268381; 1 more
- sds22 (serine/threonine protein phosphatase PP1 regulatory subunit Sds22): sds22-L242R (amino_acid_mutation, Not assayed or wild type, microscopy) PMID:15335873
- clp1 (Cdc14 family protein phosphatase Clp1): clp1-1-500 (partial_amino_acid_deletion, Not assayed or wild type, microscopy) PMID:23297348; clp1-NLSmut (amino_acid_mutation, Not assayed or wild type, microscopy) PMID:23297348
- swi1 (replication fork protection complex subunit Swi1): swi1delta (deletion, microscopy) PMID:15367656
- cdc13 (G2/M B-type cyclin Cdc13): cdc13delta (deletion, microscopy) PMID:2569363
- lsd2 (histone demethylase SWIRM2): lsd2-N5 (partial_amino_acid_deletion, Knockdown, microscopy) PMID:32295063; lsd2-N3 (partial_amino_acid_deletion, Knockdown, microscopy) PMID:32295063
- pnk1 (DNA kinase/phosphatase Pnk1): pnk1-K4E,R6D (amino_acid_mutation, Not assayed or wild type, microscopy) PMID:11729194

Further genes annotated to more specific terms (50):
- sme2 (ncRNA)
- smn1 (SMN complex subunit Smn1/Gem1)
- mts4 (proteasome regulatory particle base subunit RPN1)
- rgf1 (RhoGEF family guanine nucleotide exchange factor Rgf1)
- tpx1 (thioredoxin peroxidase Tpx1)
- nup132 (nucleoporin, WD repeat Nup132)
- pim1 (RCC1 family Ran GEF)
- dcr1 (dicer)
- hsk1 (Dbf4(Dfp1)-dependent protein kinase Hsk1)
- rpt3 (proteasome regulatory subunit Rpt3)
- nup60 (nucleoporin Nup60)
- alp14 (microtubule polymerase alp14)
- imp1 (importin alpha family nuclear import signal receptor adaptor Imp1)
- dsk1 (SR protein-specific kinase Dsk1)
- dsh1 (protein dsh1)
- rpn11 (proteasome regulatory particle lid subunit RPN11)
- iss10 (protein Iss10)
- rap1 (telomere-binding protein Rap1)
- sty1 (mitogen-activated protein kinase Sty1)
- cut15 (karyopherin alpha Cut15)
- pap1 (DNA-binding transcription factor, oxidative stress-responsive Pap1/Caf3)
- rad3 (ATR checkpoint kinase Rad3)
- lsk1 (P-TEFb-associated cyclin-dependent protein kinase Lsk1)
- cbf11 (DNA-binding transcription factor, CBF1/Su(H)/LAG-1 family Cbf11)
- moc3 (DNA-binding transcription factor Moc3)
- wis1 (mitogen-activated protein kinase kinase Wis1)
- hus5 (small ubiquitin-like modifier-conjugating enzyme Hus5)
- rad24 (14-3-3 protein Rad24)
- rpt2 (proteasome regulatory particle base subunit RPT2)
- nro1 (protein Nro1)
- spd1 (ribonucleotide reductase (RNR) inhibitor)
- cbf12 (DNA-binding transcription factor, CBF1/Su(H)/LAG-1 family Cbf12)
- rrp2 (DNA translocase/ SUMO-targeted ubiquitin ligase E3)
- bqt4 (integral nuclear inner membrane protein Bqt4)
- lem2 (LEM domain nuclear inner membrane protein Heh1/Lem2)
- mad1 (mitotic spindle checkpoint protein Mad1)
- cds1 (replication checkpoint kinase cds1)
- nup124 (nucleoporin Nup124)
- top2 (DNA topoisomerase II)
- cut3 (condensin complex SMC subunit Smc4)
- atf1 (Atf-CREB family transcription factor Atf1)
- klp9 (kinesin-6 family microtubule motor protein Klp9)
- cut8 (nuclear proteasome tethering factor Cut8)
- rps23 (40S ribosomal protein uS12)
- hub1 (ubiquitin-like protein modifier Hub1)
- red1 (protein Red1)
- pol1 (DNA-directed DNA polymerase alpha catalytic subunit POL1)
- rrp6 (exosome 3'-5' exoribonuclease subunit Rrp6)
- rae1 (nucleoporin Rae1)
- bir1 (survivin Bir1)
